HNF1B
Homo sapiens, miEAA, NPInter mature

microRNAs (16):
hsa-miR-1200, hsa-miR-1202, hsa-miR-1226-3p, hsa-miR-1252-5p, hsa-miR-1281, hsa-miR-153-3p, hsa-miR-214-3p, hsa-miR-217-5p, hsa-miR-219a-1-3p, hsa-miR-3154, hsa-miR-3167, hsa-miR-429, hsa-miR-4324, hsa-miR-604, hsa-miR-761, hsa-miR-764
